Organism: Sus scrofa
Source: Gene Ontology annotations
Aspect: molecular function
Evidence codes: IBA biological aspect of ancestor; IEA electronic annotation

Genes annotated directly (1):
- TSR3 (TSR3 ribosome maturation factor): enables, IEA; IBA

GO term: rRNA small subunit aminocarboxypropyltransferase activity
Catalysis of the reaction: N1-methylpseudouridine in small subunit rRNA + S-adenosyl-L-methionine = H+ + N1-methyl-N3-[(3S)-3-amino-3-carboxypropyl]pseudouridine in small subunit rRNA + S-methyl-5'-thioadenosine.
Identifier: GO:0106388
Parent terms: is a transferase activity, transferring alkyl or aryl (other than methyl) groups; is a catalytic activity, acting on a rRNA
